GO term: steryl-sulfatase activity
Species: Mus musculus
Database: Gene Ontology annotations
Description: Catalysis of the reaction: 3-beta-hydroxyandrost-5-en-17-one 3-sulfate + H2O = 3-beta-hydroxyandrost-5-en-17-one + sulfate.
Identifier: GO:0004773
Synonyms: steryl-sulphatase activity
Parent terms: is a sulfuric ester hydrolase activity
Aspect: molecular function
Evidence codes: IEA electronic annotation; ISO sequence orthology; ISS sequence or structural similarity

Genes annotated directly (2):
- Sts (steroid sulfatase): enables, IEA; ISS; ISO
- Gm61521: enables, IEA
